Organism: Homo sapiens
Source: Enrichr library BioPlex 2017
Set type: proteins that physically interact with the named protein or belong to its complex
Resource: http://bioplex.hms.harvard.edu/

Genes (16):
- MARCKSL1 (MARCKS like 1)
- PPP4R3A (protein phosphatase 4 regulatory subunit 3A)
- TIPRL (TOR signaling pathway regulator)
- ZNF785 (zinc finger protein 785)
- TSSC4 (tumor suppressing subtransferable candidate 4)
- TAFA3 (TAFA chemokine like family member 3)
- USP10 (ubiquitin specific peptidase 10)
- PPP4R3B (protein phosphatase 4 regulatory subunit 3B)
- DHX38 (DEAH-box helicase 38)
- PPP4C (protein phosphatase 4 catalytic subunit)
- CRAMP1 (cramped chromatin regulator 1)
- PPME1 (protein phosphatase methylesterase 1)
- LCMT1 (leucine carboxyl methyltransferase 1)
- PTPA (protein phosphatase 2 phosphatase activator)
- UXS1 (UDP-glucuronate decarboxylase 1)
- CCDC6 (coiled-coil domain containing 6)

Gene list: PPP4R2
